Organism: Mus musculus
Source: miEAA, GO Annotations indirect mature

microRNAs (57):
- mmu-miR-1187
- mmu-miR-1198-5p
- mmu-miR-124-3p
- mmu-miR-136-5p
- mmu-miR-149-5p
- mmu-miR-15a-5p
- mmu-miR-181a-5p
- mmu-miR-185-5p
- mmu-miR-1904
- mmu-miR-1941-3p
- mmu-miR-1b-5p
- mmu-miR-223-3p
- mmu-miR-26a-5p
- mmu-miR-297a-5p
- mmu-miR-297b-3p
- mmu-miR-297b-5p
- mmu-miR-297c-5p
- mmu-miR-301b-3p
- mmu-miR-3072-3p
- mmu-miR-3076-5p
- mmu-miR-3084-3p
- mmu-miR-3110-5p
- mmu-miR-323-3p
- mmu-miR-329-3p
- mmu-miR-340-5p
- mmu-miR-342-3p
- mmu-miR-3473a
- mmu-miR-362-3p
- mmu-miR-377-3p
- mmu-miR-466a-3p
- mmu-miR-466a-5p
- mmu-miR-466b-3p
- mmu-miR-466c-3p
- mmu-miR-466d-3p
- mmu-miR-466e-3p
- mmu-miR-466e-5p
- mmu-miR-466f-3p
- mmu-miR-466i-3p
- mmu-miR-466m-3p
- mmu-miR-466n-3p
- mmu-miR-466o-3p
- mmu-miR-466p-3p
- mmu-miR-466p-5p
- mmu-miR-467g
- mmu-miR-511-3p
- mmu-miR-5136
- mmu-miR-541-5p
- mmu-miR-544-3p
- mmu-miR-568
- mmu-miR-669f-3p
- mmu-miR-669m-3p
- mmu-miR-703
- mmu-miR-760-3p
- mmu-miR-7b-5p
- mmu-miR-875-5p
- mmu-miR-882
- mmu-miR-9-5p

microRNA set: cytoskeleton-dependent cytokinesis (GO:0061640)
